Organism: Homo sapiens
Source: Harmonizome dataset GO Biological Process Annotations
Set type: biological process
Association: gene-biological process associations from curated gene annotations
Measurement: association by literature curation

Genes (53):
ACP5, AGT, AGTR2, AGXT2, AIF1, AKT1, ASS1, ATP2B4, CAV1, CD34, CLU, DDAH1, DDAH2, EDN1, EGFR, GLA, HBB, HSP90AA1, HSP90AB1, ICAM1, IFNG, IL10, IL1B, IL4, IL6,
INS, INSR, ITGB2, JAK2, KLF4, MAPK9, MPV17L, NOS1AP, P2RX4, PKD2, PTGIS, PTGS2, PTK2B, PTX3, RAB27A, SLC18A2, SLC25A33, SNCA, SOD2, TICAM1, TLR2, TLR4, TLR5, TNF, TRAP1,
TSPO, ZC3H12A, ZNF205

Gene set: regulation of reactive oxygen species biosynthetic process
Any process that modulates the frequency, rate or extent of reactive oxygen species biosynthetic process. (Gene Ontology, GO_1903426)
Link: http://amigo.geneontology.org/amigo/term/GO:1903426
